Organism: Caenorhabditis elegans
Source: WormBase phenotype annotations

Genes whose perturbation gives this phenotype (4):
- fbxl-3 (Putative RNA-binding protein EEED8.10): (allele) WBPaper00044740
- pdr-1 (E3 ubiquitin-protein ligase parkin;RBR-type E3 ubiquitin transferase;Ubiquitin-like domain-containing protein): (allele) WBPaper00044740
- pink-1 (Serine/threonine-protein kinase pink-1, mitochondrial): (allele) WBPaper00044740
- djr-1.1 (Glutathione-independent glyoxalase DJR-1.1): (allele) WBPaper00044740

Phenotype: manganese induced oxidative stress response
Oxidative stress induced by manganese differs from that of control worms.
Identifier: WBPhenotype:0002231
Parent terms: is a organism oxidative stress response variant
